Transcription factor: Rara (retinoic acid receptor, alpha)
Organism: Mus musculus
Source: TFLink, small- and large-scale evidence (part 3 of 4)

Targets, continued:
Mib1 Mib2 Mical1 Mical2 Micall2 Micos10 Micos13 Micu1 Micu2 Mid1 Mid1ip1 Mid2 Mideas Midn Mief1 Mief2 Mien1 Mier1 Mier2 Mier3 Mif Mif4gd Miga1 Miga2 Miip
Mims1 Mims2 Minar1 Mindy1 Mindy2 Mindy3 Mindy4 Minpp1 Mios Mipep Mipol1 Mis18a Mis18bp1 Misfa Misp Misp3 Mitd1 Mitf Mix23 Mixl1 Mki67 Mkks Mkln1 Mknk1 Mknk2
Mkrn1 Mkrn2 Mkrn2os Mkrn3 Mkx Mlec Mlf1 Mlf2 Mlh1 Mlh3 Mlip Mlkl Mllt1 Mllt10 Mllt11 Mllt3 Mllt6 Mlst8 Mlx Mlxip Mlxipl Mlycd Mmaa Mmab Mmachc
Mmadhc Mmd Mme Mmel1 Mmgt1 Mmgt2 Mmp11 Mmp14 Mmp15 Mmp16 Mmp17 Mmp19 Mmp23 Mmp24 Mmp25 Mmp28 Mmp9 Mmrn2 Mms19 Mms22l Mmut Mn1 Mnat1 Mnd1 Mndal
Mnmip1 Mns1 Mnt Mnx1 Moap1 Mob1a Mob1b Mob2 Mob3a Mob3b Mob3c Mob4 Mobp Mocos Mocs1 Mocs2 Mocs3 Mog Mogat1 Mogat2 Mogs Mok Mon1a Mon1b Mon2
Morc1 Morc2a Morc2b Morc3 Morc4 Morf4l1 Morf4l2 Morn1 Morn2 Morn3 Morn4 Morn5 Mosmo Mospd1 Mospd2 Mospd3 Mov10 Mov10l1 Moxd1 Mpc1 Mpc2 Mpdu1 Mpdz Mpeg1 Mpg
Mphosph10 Mphosph6 Mphosph8 Mphosph9 Mpi Mplkip Mpnd Mpp1 Mpp2 Mpp3 Mpp7 Mppe1 Mpped2 Mprip Mpst Mpv17 Mpv17l Mpv17l2 Mpz Mpzl1 Mpzl2 Mpzl3 Mrap Mrap2 Mras
Mrc1 Mrc2 Mre11a Mreg Mrfap1 Mrgbp Mrgpre Mri1 Mrm1 Mrm2 Mrm3 Mrnip Mro Mroh1 Mroh3 Mroh4 Mroh6 Mroh7 Mroh8 Mrpl1 Mrpl10 Mrpl11 Mrpl12 Mrpl13 Mrpl14
Mrpl15 Mrpl16 Mrpl17 Mrpl18 Mrpl19 Mrpl2 Mrpl20 Mrpl21 Mrpl22 Mrpl23 Mrpl24 Mrpl27 Mrpl28 Mrpl3 Mrpl30 Mrpl32 Mrpl33 Mrpl34 Mrpl35 Mrpl37 Mrpl38 Mrpl39 Mrpl4 Mrpl41 Mrpl42
Mrpl43 Mrpl44 Mrpl45 Mrpl46 Mrpl47 Mrpl48 Mrpl49 Mrpl50 Mrpl51 Mrpl52 Mrpl53 Mrpl54 Mrpl55 Mrpl57 Mrpl58 Mrpl9 Mrps10 Mrps11 Mrps12 Mrps14 Mrps15 Mrps16 Mrps17 Mrps18a Mrps18b
Mrps18c Mrps2 Mrps21 Mrps22 Mrps23 Mrps24 Mrps25 Mrps26 Mrps27 Mrps28 Mrps30 Mrps31 Mrps33 Mrps34 Mrps35 Mrps5 Mrps6 Mrps7 Mrps9 Mrrf Mrs2 Mrtfa Mrtfb Mrto4 Ms4a19
Ms4a4d Ms4a5 Ms4a6d Ms4a8a Msantd1 Msantd2 Msantd3 Msc Msh2 Msh3 Msh4 Msh5 Msh6 Msi1 Msi2 Msl1 Msl2 Msl3 Msl3l2 Msln Msmo1 Msmp Msn Msrb1 Msrb2
Msrb3 Mst1 Msto1 Msx1 Msx2 Mt-Cyb Mt1 Mt2 Mt3 Mt4 Mta2 Mta3 Mtap Mtarc1 Mtarc2 Mtbp Mtch1 Mtch2 Mtcl1 Mtcl2 Mtcl3 Mtco1 Mtco2 Mtcp1 Mtdh
Mterf1a Mterf1b Mterf2 Mterf3 Mterf4 Mtf1 Mtf2 Mtfmt Mtfp1 Mtfr1 Mtfr1l Mtfr2 Mtg1 Mtg2 Mthfd1 Mthfr Mthfsd Mthfsl Mtif2 Mtif3 Mtln Mtmr1 Mtmr10 Mtmr11 Mtmr12
Mtmr14 Mtmr2 Mtmr3 Mtmr4 Mtmr6 Mtmr7 Mtmr9 Mtnap1 Mtnd1 Mtnd2 Mtnd4 Mtnd4l Mtnd5 Mtnd6 Mtnr1a Mto1 Mtor Mtpap Mtpn Mtr Mtres1 Mtrex Mtrf1 Mtrf1l Mtrr
Mtss1 Mtss2 Mttp Mturn Mtus1 Mtus2 Mtx1 Mtx2 Mtx3 Muc1 Muc6 Mucl2 Mug1 Mul1 Mup11 Mup18 Mus81 Mustn1 Mutyh Mvb12a Mvb12b Mvd Mvk Mvp Mx2
Mxd1 Mxd3 Mxd4 Mxi1 Mxra7 Mxra8 Myadml2 Myb Mybbp1a Mybl2 Mybpc2 Myc Mycbp Mycbp2 Mycbpap Mycl Mycn Myd88 Mydgf Myef2 Myg1 Myh10 Myh11 Myh13 Myh14
Myh9 Myl12a Myl12b Myl3 Myl4 Myl6 Myl6b Mylip Mylk Mylpf Mymx Mynn Myo10 Myo15b Myo18a Myo19 Myo1b Myo1c Myo1d Myo1e Myo1g Myo1h Myo3b Myo5a Myo5b
Myo5c Myo6 Myo7a Myo9a Myo9b Myocd Myod1 Myorg Mypop Myrf Myrip Mysm1 Myzap Mzf1 Mzt1 Mzt2 N4bp1 N4bp2 N4bp2l1 N4bp2l2 N4bp3 Naa10 Naa12 Naa15 Naa16
Naa20 Naa25 Naa30 Naa35 Naa38 Naa40 Naa50 Naa60 Naa80 Naaa Nab1 Nab2 Nabp1 Nabp2 Naca Nacad Nacc1 Nacc2 Nadk Nadk2 Nadsyn1 Nae1 Naf1 Naga Nagk
Naglu Nagpa Nags Nalf2 Nampt Nanog Nanos1 Nanos3 Nanp Nans Nap1l1 Nap1l4 Nap1l5 Napa Napb Napepld Napg Naprt Narf Nars1 Nars2 Nasp Nat10 Nat14 Nat2
Nat8f1 Nat8f2 Nat8f4 Nat8l Nat9 Natd1 Nav1 Nav2 Nav3 Naxd Naxe Nbas Nbdy Nbea Nbeal1 Nbeal2 Nbn Nbr1 Ncald Ncam1 Ncan Ncapd2 Ncapg Ncapg2 Ncaph
Ncaph2 Ncbp1 Ncbp2 Ncbp2as2 Ncbp3 Nccrp1 Ncdn Nceh1 Ncf1 Ncf4 Nck1 Nck2 Nckap1 Nckap5l Nckipsd Ncln Ncmap Ncoa1 Ncoa2 Ncoa4 Ncoa5 Ncoa6 Ncoa7 Ncor2 Ncs1
Ncstn Ndc1 Ndc80 Nde1 Ndel1 Ndfip1 Ndfip2 Ndn Ndor1 Ndrg1 Ndrg2 Ndrg3 Ndrg4 Ndst2 Ndst3 Ndufa1 Ndufa10 Ndufa11 Ndufa12 Ndufa13 Ndufa2 Ndufa3 Ndufa5 Ndufa6 Ndufa8
Ndufa9 Ndufab1 Ndufaf1 Ndufaf2 Ndufaf3 Ndufaf4 Ndufaf5 Ndufaf6 Ndufaf7 Ndufaf8 Ndufb10 Ndufb11 Ndufb2 Ndufb3 Ndufb4 Ndufb5 Ndufb6 Ndufb7 Ndufb8 Ndufb9 Ndufc1 Ndufc2 Ndufs1 Ndufs2 Ndufs3
Ndufs4 Ndufs5 Ndufs6 Ndufs7 Ndufs8 Ndufv1 Ndufv2 Ndufv3 Nebl Necab1 Necab2 Necab3 Necap1 Necap2 Nectin1 Nectin2 Nectin3 Nedd1 Nedd4 Nedd4l Nedd8 Nedd9 Nefl Negr1 Neil1
Neil2 Neil3 Nek1 Nek11 Nek2 Nek3 Nek4 Nek5 Nek6 Nek8 Nek9 Nelfa Nelfb Nelfcd Nelfe Nell2 Nemf Nemp1 Nemp2 Nepn Nes Net1 Neu1 Neu2 Neu3
Neurl1a Neurl2 Neurl3 Neurl4 Neurog1 Neurog3 Nexmif Nexn Nf1 Nf2 Nfam1 Nfasc Nfat5 Nfatc2 Nfatc2ip Nfatc3 Nfatc4 Nfe2l1 Nfe2l2 Nfe2l3 Nfia Nfib Nfic Nfil3 Nfix
Nfkb1 Nfkb2 Nfkbia Nfkbib Nfkbid Nfkbie Nfkbil1 Nfkbiz Nfrkb Nfs1 Nfu1 Nfx1 Nfxl1 Nfya Nfyb Nfyc Ngb Ngdn Ngef Ngf Ngly1 Ngrn Nhej1 Nherf1 Nherf2
Nherf4 Nhlrc1 Nhlrc2 Nhlrc3 Nhp2 Nhs Nhsl1 Niban1 Niban2 Niban3 Nicn1 Nicol1 Nid2 Nif3l1 Nifk Nim1k Nin Ninj1 Ninj2 Ninl Nip7 Nipa2 Nipal1 Nipal2 Nipal3
Nipbl Nipsnap1 Nipsnap2 Nipsnap3b Nisch Nit1 Nit2 Nkain1 Nkain2 Nkain3 Nkap Nkapd1 Nkapl Nkd1 Nkd2 Nkiras1 Nkiras2 Nkrf Nktr Nkx1-2 Nkx2-1 Nkx2-2 Nkx2-5 Nkx2-9 Nkx3-1
Nkx3-2 Nkx6-1 Nle1 Nlgn2 Nlgn3 Nlk Nln Nlrc3 Nlrc5 Nlrp4e Nlrx1 Nmb Nmbr Nmd3 Nme1 Nme2 Nme3 Nme4 Nme5 Nme6 Nme7 Nmnat1 Nmnat2 Nmnat3 Nmral1
Nmrk1 Nmt1 Nmt2 Nnat Nnmt Nnt Noa1 Noazfp Nob1 Noc2l Noc3l Noc4l Noct Nod1 Nod2 Nol10 Nol11 Nol12 Nol3 Nol4 Nol4l Nol6 Nol7 Nol8 Nol9
Nom1 Nomo1 Nono Nop10 Nop14 Nop16 Nop2 Nop53 Nop56 Nop58 Nop9 Nopchap1 Nos1ap Nosip Nostrin Notch1 Notch3 Notch4 Notum Nova1 Nova2 Nox4 Noxo1 Npas2 Npat
Npbwr1 Npc1 Npc2 Npcd Npdc1 Npepl1 Npepps Npff Nphp1 Nphp3 Nphp4 Nphs1 Npl Nploc4 Npm1 Npm3 Npnt Nppc Npr1 Npr2 Npr3 Nprl2 Nprl3 Nptn Nptx2
Nptxr Npy Npy1r Npy4r Nqo1 Nqo2 Nr0b1 Nr0b2 Nr1d1 Nr1d2 Nr1h2 Nr1h3 Nr1h4 Nr1i2 Nr1i3 Nr2c1 Nr2c2 Nr2c2ap Nr2e1 Nr2e3 Nr2f1 Nr2f2 Nr2f6 Nr3c2 Nr4a1
Nr4a2 Nr4a3 Nr5a1 Nr5a2 Nr6a1 Nradd Nrarp Nras Nrbf2 Nrbp1 Nrbp2 Nrcam Nrdc Nrde2 Nrep Nrf1 Nrg2 Nrg3 Nrg4 Nrgn Nrip1 Nrip3 Nrk Nrm Nrn1
Nrn1l Nrp1 Nrp2 Nrros Nrsn1 Nrsn2 Nrtn Nrxn1 Nrxn2 Nrxn3 Nsa2 Nsd2 Nsd3 Nsdhl Nsf Nsfl1c Nsg1 Nsg2 Nsl1 Nsmaf Nsmce1 Nsmce2 Nsmce3 Nsmce4a Nsmf
Nsrp1 Nsun2 Nsun3 Nsun4 Nsun5 Nsun6 Nsun7 Nt5c Nt5c1a Nt5c2 Nt5c3 Nt5c3b Nt5dc1 Nt5dc3 Nt5e Nt5m Ntan1 Ntaq1 Ntf3 Ntf5 Nthl1 Ntm Ntmt1 Ntn1 Ntn3
Ntn4 Ntng1 Ntng2 Ntpcr Ntrk1 Ntrk2 Nuak1 Nuak2 Nub1 Nubp1 Nubp2 Nubpl Nucb1 Nucb2 Nucks1 Nucleolin Nudc Nudcd1 Nudcd2 Nudcd3 Nudt1 Nudt12 Nudt13 Nudt14 Nudt16
Nudt16l1 Nudt17 Nudt18 Nudt19 Nudt2 Nudt21 Nudt22 Nudt3 Nudt4 Nudt5 Nudt6 Nudt7 Nudt8 Nudt9 Nuf2 Nufip1 Nufip2 Numa1 Numb Numbl Nup107 Nup133 Nup153 Nup155 Nup188
Nup205 Nup210 Nup210l Nup214 Nup35 Nup37 Nup42 Nup43 Nup50 Nup54 Nup58 Nup62cl Nup85 Nup93 Nupr1 Nupr2 Nus1 Nusap1 Nutf2 Nvl Nxf1 Nxn Nxpe2 Nxpe3 Nxph2
Nxph3 Nxph4 Nxt1 Nxt2 Nyap1 Nynrin Oaf Oard1 Oas1b Oas1c Oas1g Oas3 Oasl1 Oasl2 Oat Oaz1 Oaz2 Obi1 Obsl1 Ocel1 Ociad1 Ociad2 Ocln Ocm Ocrl
Ocstamp Odad1 Odad3 Odad4 Odc1 Odf2 Odf2l Odr4 Ofd1 Oga Ogdh Ogdhl Ogfod1 Ogfod2 Ogfod3 Ogfr Ogfrl1 Ogg1 Ogn Ogt Oip5 Ola1 Olfm1 Olfm2 Olfml2a
Olfml2b Olfml3 Olig1 Olig2 Olig3 Oma1 Onecut1 Onecut2 Onecut3 Opa1 Opa3 Ophn1 Oplah Opn3 Oprd1 Oprm1 Optc Optn Or10a3 Or10a48 Or10d4b Or11a4 Or11h7 Or12j3 Or13c25
Or1ad6 Or1e22 Or1e30 Or1j13 Or51ai2 Or52a5b Or52b4i Or52e8 Or52n4 Or56b1b Or5b120 Or5p54 Or6ae1 Or7e170 Or8b3b Or8b40 Or8b49 Or8g55 Or8s8 Or9a4 Orai1 Orai2 Orai3 Orc1 Orc2
Orc3 Orc4 Orc5 Orc6 Orm1 Ormdl1 Ormdl2 Os9 Osbp Osbp2 Osbpl10 Osbpl11 Osbpl1a Osbpl2 Osbpl3 Osbpl5 Osbpl7 Osbpl8 Osbpl9 Oscar Oscp1 Oser1 Osgep Osgepl1 Osgin1
Osgin2 Osm Osmr Osr1 Osr2 Ost4 Ostc Ostf1 Ostm1 Otc Otog Otop1 Otop2 Otos Otp Otub1 Otub2 Otud1 Otud3 Otud4 Otud5 Otud6a Otud6b Otud7a Otud7b
Otulin Otulinl Otx1 Ovca2 Ovgp1 Ovol2 Oxa1l Oxct1 Oxld1 Oxnad1 Oxr1 Oxsm Oxsr1 Oxt Oxtr P2rx2 P2rx3 P2rx4 P2rx6 P2rx7 P2ry1 P2ry2 P2ry6 P3h1 P3h2
P3h4 P4ha1 P4ha2 P4ha3 P4hb P4htm Pa2g4 Pabir1 Pabir2 Pabpc1 Pabpc1l Pabpc4 Pabpc4l Pabpc6 Pabpn1 Pacc1 Pacrg Pacrgl Pacs1 Pacs2 Pacsin2 Pacsin3 Paf1 Pafah1b1 Pafah1b2
Pafah1b3 Pafah2 Pag1 Pagr1a Pagr1b Pah Paics Paip1 Paip2 Paip2b Pak1 Pak1ip1 Pak2 Pak4 Pak5 Pak6 Pakap Palb2 Pald1 Palld Palm Palm3 Palmd Pals1 Pals2
Pam Pam16 Pan2 Pan3 Pank1 Pank2 Pank3 Pank4 Panx1 Panx2 Paox Papola Papolb Papolg Pappa2 Papss1 Papss2 Paqr3 Paqr4 Paqr5 Paqr7 Paqr8 Paqr9 Pard3 Pard6a
Pard6b Pard6g Parg Park7 Parl Parm1 Parn Parp10 Parp11 Parp12 Parp14 Parp16 Parp2 Parp3 Parp4 Parp6 Parp8 Parp9 Parpbp Pars2 Parva Parvb Pask Pate2 Patj
Patl1 Patl2 Patz1 Pawr Pax2 Pax3 Pax5 Pax6 Pax7 Pax9 Paxbp1 Paxip1 Paxx Pbdc1 Pbk Pbld1 Pbld2 Pbrm1 Pbx1 Pbx2 Pbx3 Pbx4 Pbxip1 Pcbd1 Pcbd2
Pcbp1 Pcbp2 Pcbp3 Pcbp4 Pcca Pccb Pcdh1 Pcdh10 Pcdh12 Pcdh17 Pcdh18 Pcdh19 Pcdh7 Pcdh8 Pcdh9 Pcdha5 Pcdhac1 Pcdhac2 Pcdhb2 Pcdhb8 Pcdhga10 Pcdhga11 Pcdhga12 Pcdhga6 Pcdhga7
Pcdhga9 Pcdhgb5 Pcdhgb6 Pcdhgb7 Pcdhgc3 Pcdhgc4 Pced1a Pced1b Pcf11 Pcgf1 Pcgf2 Pcgf3 Pcgf5 Pcgf6 Pcid2 Pcif1 Pck1 Pck2 Pclaf Pclo Pcm1 Pcmt1 Pcmtd1 Pcmtd2 Pcna
Pcnp Pcnt Pcnx1 Pcnx2 Pcnx3 Pcnx4 Pcolce Pcolce2 Pcp2 Pcp4 Pcsk1 Pcsk1n Pcsk2 Pcsk4 Pcsk5 Pcsk6 Pcsk7 Pcsk9 Pctp Pcx Pcyox1 Pcyox1l Pcyt1a Pcyt1b Pcyt2
Pdap1 Pdcd10 Pdcd11 Pdcd2 Pdcd2l Pdcd4 Pdcd5 Pdcd6 Pdcd6ip Pdcd7 Pdcl Pdcl2 Pdcl3 Pde10a Pde11a Pde12 Pde1a Pde1b Pde3b Pde4a Pde4b Pde4c Pde4d Pde4dip Pde5a
Pde6d Pde7a Pde7b Pde8a Pde8b Pde9a Pdf Pdgfa Pdgfb Pdgfc Pdgfra Pdgfrl Pdha1 Pdhb Pdia2 Pdia3 Pdia4 Pdia5 Pdia6 Pdik1l Pdk1 Pdk2 Pdk3 Pdk4 Pdlim1
Pdlim2 Pdlim3 Pdlim5 Pdlim7 Pdp1 Pdp2 Pdpk1 Pdpr Pdrg1 Pds5a Pds5b Pdss1 Pdss2 Pdxdc1 Pdxk Pdxp Pdyn Pdzd11 Pdzd2 Pdzd7 Pdzd8 Pdzd9 Pdzk1 Pdzk1ip1 Pdzrn3
Pea15a Peak1 Pear1 Pebp1 Pecam1 Pecr Peds1 Pef1 Peg10 Peg12 Peg3 Peli1 Peli2 Peli3 Pelo Pelp1 Pemt Pepd Pepf Per1 Per2 Perp Pes1 Pet100 Pet117
Pex1 Pex10 Pex11a Pex11b Pex11g Pex12 Pex13 Pex14 Pex16 Pex19 Pex26 Pex3 Pex5 Pex5l Pex6 Pex7 Pfas Pfdn1 Pfdn2 Pfdn4 Pfdn5 Pfkfb1 Pfkfb2 Pfkfb3 Pfkfb4
Pfkl Pfkp Pfn1 Pfn2 Pfn4 Pgam1 Pgam5 Pgap1 Pgap2 Pgap3 Pgap4 Pgap6 Pgbd1 Pgbd5 Pgd Pgghg Pggt1b Pgk1 Pgls Pglyrp1 Pglyrp2 Pgm1 Pgm2 Pgm2l1 Pgm3
Pgp Pgpep1 Pgpep1l Pgr15l Pgrmc1 Pgrmc2 Pgs1 Phactr1 Phactr2 Phactr3 Phactr4 Phax Phb1 Phb2 Phc2 Phc3 Pheta1 Pheta2 Phf1 Phf10 Phf11 Phf11c Phf12 Phf13 Phf14
Phf19 Phf2 Phf20 Phf20l1 Phf21a Phf21b Phf24 Phf3 Phf5a Phf6 Phf7 Phf8 Phgdh Phip Phka1 Phka2 Phkb Phkg1 Phkg2 Phlda1 Phlda2 Phlda3 Phldb1 Phldb2 Phldb3
Phlpp1 Phlpp2 Phospho1 Phospho2 Phox2a Phpt1 Phrf1 Phtf1 Phtf2 Phyh Phyhd1 Phyhip Phyhipl Phykpl Pi4k2a Pi4k2b Pi4ka Pi4kb Pianp Pias1 Pias2 Pias3 Pias4 Pibf1 Picalm
Pick1 Pid1 Pidd1 Pierce2 Piezo1 Piezo2 Pif1 Piga Pigb Pigc Pigf Pigg Pigh Pigk Pigl Pigm Pign Pigo Pigp Pigq Pigr Pigs Pigt Pigu Pigv
Pigw Pigx Pigyl Pigz Pih1d1 Pih1d2 Pik3ap1 Pik3c2a Pik3c2b Pik3c2g Pik3c3 Pik3ca Pik3cb Pik3ip1 Pik3r1 Pik3r2 Pik3r3 Pik3r4 Pik3r5 Pik3r6 Pikfyve Pim2 Pim3 Pimreg Pin1
Pin4 Pink1 Pinlyp Pinx1 Pip4k2a Pip4k2b Pip4k2c Pip4p1 Pip4p2 Pip5k1a Pip5k1b Pip5k1c Pip5kl1 Pipox Pir Pisd Pithd1 Pitpna Pitpnb Pitpnc1 Pitpnm2 Pitpnm3 Pitrm1 Pitx1 Pitx2
Pitx3 Piwil2 Piwil4 Pja1 Pja2 Pjvk Pkd1 Pkd2 Pkd2l2 Pkdcc Pkhd1l1 Pkia Pkib Pkig Pklr Pkm Pkmyt1 Pkn1 Pkn2 Pkn3 Pknox1 Pknox2 Pkp1 Pkp2 Pkp3
Pkp4 Pla1a Pla2g12a Pla2g12b Pla2g15 Pla2g2c Pla2g6 Pla2g7 Pla2r1 Plaa Plaat1 Plaat3 Plaat5 Plac8 Plag1 Plagl1 Plagl2 Plat Plau Plaur Plbd1 Plbd2 Plcb1 Plcb2 Plcb3
Plcb4 Plcd1 Plcd3 Plcd4 Plcg1 Plcg2 Plch1 Plch2 Plcl1 Plcl2 Plcxd1 Plcxd2 Plcxd3 Pld1 Pld2 Pld3 Pld5 Pld6 Plec Plek2 Plekha1 Plekha2 Plekha3 Plekha4 Plekha5
Plekha6 Plekha7 Plekhb1 Plekhb2 Plekhd1 Plekhf1 Plekhf2 Plekhg1 Plekhg2 Plekhg3 Plekhg4 Plekhg5 Plekhg6 Plekhh1 Plekhh2 Plekhh3 Plekhj1 Plekhm1 Plekhm2 Plekhm3 Plekho1 Plekho2 Plekhs1 Plet1 Plg
Plgrkt Plin2 Plin3 Plin5 Plk1 Plk2 Plk3 Plk4 Plk5 Pllp Plod1 Plod2 Plod3 Plp2 Plpbp Plpp1 Plpp2 Plpp3 Plpp5 Plpp6 Plpp7 Plppr1 Plppr2 Plppr3 Plppr5
Plrg1 Pls1 Pls3 Plscr1 Plscr2 Plscr3 Pltp Plvap Plxdc2 Plxna1 Plxna2 Plxna3 Plxna4 Plxnb1 Plxnb2 Plxnc1 Plxnd1 Pm20d1 Pm20d2 Pmaip1 Pmepa1 Pmf1 Pml Pmm1 Pmm2
Pmpca Pmpcb Pms1 Pms2 Pnck Pnisr Pnkd Pnkp Pnldc1 Pnma1 Pnma2 Pnma8a Pnma8b Pnmt Pnn Pno1 Pnp Pnpla2 Pnpla3 Pnpla6 Pnpla7 Pnpla8 Pnpo Pnpt1 Pnrc1
Pnrc2 Poc1a Poc1b Poc5 Podxl Podxl2 Pofut1 Pofut2 Pofut4 Pogk Poglut1 Poglut2 Poglut3 Pogz Pola1 Pola2 Polb Pold1 Pold2 Pold3 Poldip2 Poldip3 Pole Pole2 Pole3
Pole4 Polg Polg2 Polh Poli Polk Poll Polm Poln Polq Polr1a Polr1b Polr1c Polr1d Polr1e Polr1f Polr1g Polr2a Polr2b Polr2c Polr2d Polr2e Polr2f Polr2g Polr2h
Polr2i Polr2j Polr2k Polr2l Polr2m Polr3a Polr3b Polr3c Polr3d Polr3e Polr3f Polr3g Polr3gl Polr3h Polr3k Polrmt Pom121 Pom121l2 Pomgnt1 Pomk Pomp Pomt1 Pomt2 Pon1 Pon2
Pon3 Pop1 Pop4 Pop5 Pop7 Popdc1 Popdc3 Por Porcn Pot1a Pou2af3 Pou2f1 Pou2f2 Pou3f3 Pou4f1 Pou4f2 Pou4f3 Pou5f1 Pou6f1 Ppa1 Ppa2 Ppan Ppara Ppargc1a Ppargc1b
Ppat Ppbp Ppcdc Ppcs Ppdpf Ppfia1 Ppfia2 Ppfia3 Ppfibp1 Ppfibp2 Pphln1 Ppia Ppib Ppic Ppid Ppie Ppif Ppig Ppih Ppil1 Ppil2 Ppil3 Ppil4 Ppil6 Ppip5k1
Ppip5k2 Ppl Ppm1a Ppm1b Ppm1d Ppm1e Ppm1f Ppm1g Ppm1h Ppm1j Ppm1k Ppm1l Ppm1m Ppme1 Ppox Ppp1ca Ppp1cb Ppp1cc Ppp1r10 Ppp1r11 Ppp1r12a Ppp1r12b Ppp1r12c Ppp1r13b Ppp1r13l
Ppp1r14a Ppp1r14b Ppp1r14d Ppp1r15a Ppp1r15b Ppp1r16a Ppp1r16b Ppp1r18 Ppp1r1a Ppp1r2 Ppp1r21 Ppp1r35 Ppp1r36dn Ppp1r37 Ppp1r3b Ppp1r3c Ppp1r3e Ppp1r3f Ppp1r7 Ppp1r8 Ppp1r9a Ppp1r9b Ppp2ca Ppp2cb Ppp2r1a
Ppp2r1b Ppp2r2a Ppp2r2b Ppp2r2c Ppp2r2d Ppp2r3a Ppp2r3c Ppp2r3d Ppp2r5a Ppp2r5b Ppp2r5c Ppp2r5d Ppp2r5e Ppp3ca Ppp3cb Ppp3cc Ppp3r1 Ppp4c Ppp4r1 Ppp4r2 Ppp4r3a Ppp4r3b Ppp4r4 Ppp5c Ppp6c
Ppp6r1 Ppp6r3 Pprc1 Ppt1 Ppt2 Pptc7 Ppwd1 Pqbp1 Pradc1 Praf2 Prag1 Pram1 Pramex1 Prap1 Prc1 Prcc Prcd Prcp Prdm1 Prdm10 Prdm11 Prdm12 Prdm13 Prdm14 Prdm15
Prdm16 Prdm2 Prdm4 Prdm5 Prdm6 Prdm8 Prdm9 Prdx1 Prdx2 Prdx3 Prdx4 Prdx5 Prdx6 Preb Prelid1 Prelid2 Prelid3a Prelid3b Prelp Prep Prepl Prex1 Prex2 Prg4 Prickle1
Prickle2 Prickle3 Prickle4 Prim1 Prim2 Prima1 Primpol Prkaa1 Prkaa2 Prkab1 Prkab2 Prkaca Prkacb Prkag1 Prkag2 Prkag3 Prkar1a Prkar1b Prkar2a Prkar2b Prkca Prkcb Prkcd Prkce Prkch
Prkci Prkcq Prkcsh Prkcz Prkd2 Prkd3 Prkdc Prkg1 Prkn Prkra Prkrip1 Prkx Prlr Prm2 Prmt2 Prmt3 Prmt5 Prmt6 Prmt7 Prmt8 Prmt9 Prn Prnd Prnp Prob1
Proc Proca1 Procr Prodh2 Prok1 Prok2 Prom1 Prom2 Prorp Prorsd1 Pros1 Proser1 Proser2 Proser3 Prox1 Prox2 Proz Prpf18 Prpf19 Prpf3 Prpf31 Prpf38a Prpf38b Prpf39 Prpf4
Prpf40a Prpf40b Prpf4b Prpf6 Prpf8 Prph Prph2 Prps1 Prps1l3 Prps2 Prpsap1 Prpsap2 Prr11 Prr12 Prr13 Prr14 Prr14l Prr15l Prr16 Prr18 Prr19 Prr22 Prr23a1 Prr23a3 Prr29
Prr3 Prr36 Prr5 Prr5l Prr7 Prrc1 Prrc2b Prrc2c Prrg1 Prrg2 Prrg4 Prrt1 Prrt1b Prrt2 Prrt3 Prrx1 Prss16 Prss27 Prss32 Prss33 Prss35 Prss36 Prss38 Prss41 Prss42
Prss45 Prss48 Prss50 Prss52 Prss53 Prss56 Prss8 Prtg Prtn3 Prune1 Prune2 Prx Prxl2a Prxl2b Prxl2c Psap Psat1 Psd3 Psd4 Psen1 Psen2 Psenen Psg16 Psip1 Pskh1
Psma1 Psma2 Psma3 Psma4 Psma5 Psma6 Psma7 Psma8 Psmb1 Psmb2 Psmb3 Psmb4 Psmb5 Psmb7 Psmc1 Psmc2 Psmc3 Psmc3ip Psmc4 Psmc5 Psmc6 Psmd1 Psmd10 Psmd11 Psmd12
Psmd13 Psmd14 Psmd2 Psmd3 Psmd4 Psmd5 Psmd6 Psmd7 Psmd8 Psmd9 Psme1 Psme2 Psme3 Psme3ip1 Psme4 Psmf1 Psmg1 Psmg2 Psmg3 Psmg4 Psors1c2 Pspc1 Psph Psrc1 Pstk
Pstpip1 Pstpip2 Ptafr Ptbp1 Ptbp2 Ptbp3 Ptcd1 Ptcd2 Ptcd3 Ptch1 Ptch2 Ptchd1 Ptchd1as Ptdss1 Ptdss2 Pten Pter Ptf1a Ptgds Ptger1 Ptger3 Ptger4 Ptges2 Ptges3 Ptges3l
Ptgfr Ptgis Ptgr1 Ptgr2 Ptgr3 Ptgs1 Ptgs2 Pth1r Pth2 Ptk2 Ptk2b Ptk7 Ptma Ptms Ptov1 Ptp4a1 Ptp4a2 Ptp4a3 Ptpa Ptpdc1 Ptpn1 Ptpn11 Ptpn12 Ptpn13 Ptpn14
Ptpn18 Ptpn2 Ptpn21 Ptpn22 Ptpn23 Ptpn3 Ptpn4 Ptpn6 Ptpn7 Ptpn9 Ptpra Ptprb Ptprc Ptprcap Ptprd Ptpre Ptprf Ptprg Ptprj Ptprk Ptprm Ptprn2 Ptprs Ptprt Ptpru
Ptprz1 Ptrh1 Ptrh2 Ptrhd1 Pts Pttg1 Pttg1ip Puf60 Pum1 Pum2 Pum3 Pura Purb Purg Pus1 Pus10 Pus3 Pus7 Pus7l Pusl1 Pvr Pwp1 Pwp2 Pwwp2a Pwwp2b
Pwwp3a Pwwp3b Pxdc1 Pxk Pxmp2 Pxmp4 Pxn Pxt1 Pxylp1 Pycr1 Pycr2 Pygb Pygl Pygo1 Pygo2 Pym1 Pyroxd1 Pyroxd2 Pyurf Pyy Pzp2 Qars1 Qdpr Qki Qng1
Qpctl Qprt Qrfprl Qrich1 Qrich2 Qrsl1 Qser1 Qsox1 Qsox2 Qtgal Qtman Qtrt1 Qtrt2 R3hcc1 R3hcc1l R3hdm1 R3hdm2 R3hdm4 Rab10 Rab11a Rab11fip1 Rab11fip2 Rab11fip3 Rab11fip4 Rab11fip5
Rab12 Rab13 Rab14 Rab15 Rab18 Rab1a Rab1b Rab20 Rab21 Rab22a Rab23 Rab24 Rab25 Rab26 Rab27a Rab28 Rab29 Rab2b Rab30 Rab31 Rab32 Rab33b Rab34 Rab35 Rab36
Rab37 Rab38 Rab39a Rab3a Rab3b Rab3c Rab3d Rab3gap1 Rab3gap2 Rab3il1 Rab3ip Rab40b Rab40c Rab43 Rab4a Rab4b Rab5a Rab5b Rab5c Rab5if Rab6a Rab6b Rab7 Rab7b Rab8a
Rab8b Rab9 Rabac1 Rabep2 Rabepk Rabgap1 Rabgap1l Rabgef1 Rabggta Rabggtb Rabif Rabl2 Rabl3 Rabl6 Rac1 Rac2 Rac3 Racgap1 Rack1 Rad1 Rad17 Rad18 Rad21 Rad21l Rad23a
Rad23b Rad50 Rad51 Rad51ap1 Rad51ap2 Rad51b Rad51c Rad51d Rad52 Rad54b Rad54l Rad54l2 Rad9a Rad9b Radil Rae1 Raet1e Raf1 Rai1 Rai14 Rala Ralb Ralbp1 Ralgapa2 Ralgapb
Ralgds Ralgps1 Ralgps2 Raly Ramac Ramacl Ramp1 Ramp2 Ramp3 Ran Ranbp1 Ranbp10 Ranbp17 Ranbp2 Ranbp3 Ranbp6 Ranbp9 Rangap1 Rangrf Rap1a Rap1b Rap1gap Rap1gap2 Rap1gds1 Rap2a
Rap2b Rap2c Rapgef1 Rapgef2 Rapgef3 Rapgef4 Rapgef6 Rapgefl1 Raph1 Rara Rarb Rarg Rarres1 Rarres2 Rars1 Rars2 Rasa1 Rasa2 Rasa3 Rasa4 Rasal1 Rasal2 Rasd1 Rasd2 Rasef
Rasgef1a Rasgef1b Rasgrf1 Rasgrp1 Rasgrp2 Rasgrp3 Rasip1 Rasl10a Rasl10b Rasl11a Rasl11b Rasl12 Rasl2-9 Rassf1 Rassf10 Rassf2 Rassf3 Rassf4 Rassf5 Rassf6 Rassf7 Raver1 Rb1 Rb1cc1 Rbak
Rbbp4 Rbbp5 Rbbp6 Rbbp7 Rbbp8 Rbbp8nl Rbbp9 Rbck1 Rbfa Rbfox2 Rbfox3 Rbis Rbks Rbl1 Rbl2 Rbm10 Rbm12 Rbm12b1 Rbm12b2 Rbm14 Rbm15 Rbm17 Rbm18 Rbm19 Rbm20
Rbm22 Rbm25 Rbm26 Rbm27 Rbm3 Rbm33 Rbm34 Rbm38 Rbm39 Rbm4 Rbm41 Rbm42 Rbm43 Rbm45 Rbm46 Rbm47 Rbm48 Rbm4b Rbm5 Rbm6 Rbm7 Rbm8a Rbms1 Rbms2 Rbmx
Rbmx2 Rbmxl1 Rbmxl2 Rbp1 Rbp2 Rbp4 Rbpj Rbpjl Rbpms Rbpms2 Rbsn Rbx1 Rc3h1 Rc3h2 Rcan1 Rcan2 Rcan3 Rcbtb1 Rcbtb2 Rcc1 Rcc1l Rcc2 Rccd1 Rce1 Rchy1
Rcl1 Rcn1 Rcn2 Rcn3 Rcor1 Rcor2 Rcor3 Rcsd1 Rdh10 Rdh11 Rdh12 Rdh13 Rdh14 Rdh16 Rdh16f2 Rdh5 Rdh7 Rdh9 Rdm1 Rdx Rec8 Reck Recql Recql4 Recql5
Reep2 Reep3 Reep4 Reep5 Reep6 Rela Relb Relch Rell1 Rell2 Relt Rem1 Rem2 Ren1 Renbp Repin1 Reps1 Reps2 Rer1 Rere Rerg Resf1 Resp18 Rest Retreg2
Retreg3 Retsat Rev1 Rev3l Rex1bd Rexo1 Rexo2 Rexo4 Rexo5 Rfc1 Rfc2 Rfc3 Rfc4 Rfc5 Rfesd Rffl Rfk Rflna Rflnb Rfng Rft1 Rftn1 Rfwd3 Rfx1 Rfx2
Rfx3 Rfx4 Rfx5 Rfx6 Rfx7 Rfx8 Rfxank Rfxap Rgcc Rgl1 Rgl2 Rgl3 Rgma Rgmb Rgn Rgp1 Rgs1 Rgs10 Rgs11 Rgs12 Rgs14 Rgs16 Rgs17 Rgs19 Rgs2
Rgs20 Rgs22 Rgs3 Rgs5 Rgs6 Rgs7 Rgs9 Rgs9bp Rhbdd1 Rhbdd2 Rhbdd3 Rhbdf1 Rhbdf2 Rhbdl1 Rhbdl2 Rhbdl3 Rhcg Rhd Rheb Rhebl1 Rhno1 Rhoa Rhob Rhobtb1 Rhobtb2
Rhobtb3 Rhoc Rhod Rhof Rhog Rhoj Rhoq Rhot1 Rhot2 Rhou Rhpn1 Rhpn2 Ribc1 Ribc2 Ric1 Ric3 Ric8a Ric8b Rictor Rida Rif1 Rigi Riiad1 Rilp Rilpl1
Rilpl2 Rimbp2 Rimklb Rims2 Rims3 Rin1 Rin2 Rin3 Rint1 Riok1 Riok2 Riok3 Riox1 Riox2 Ripk1 Ripk2 Ripk3 Ripk4 Ripor1 Ripor2 Ripor3 Ripply1 Ripply3 Rit1 Rita1
Rlbp1 Rlf Rlim Rln1 Rmc1 Rmdn1 Rmdn3 Rmi1 Rmi2 Rmnd1 Rmnd5a Rmnd5b Rmp64 Rnase4 Rnaseh1 Rnaseh2a Rnaseh2b Rnaseh2c Rnasel Rnaset2a Rnaset2b Rnd1 Rnd2 Rnd3 Rnf10
Rnf103 Rnf11 Rnf111 Rnf112 Rnf113a1 Rnf113a2 Rnf114 Rnf115 Rnf121 Rnf122 Rnf123 Rnf125 Rnf126 Rnf128 Rnf13 Rnf130 Rnf135 Rnf138 Rnf139 Rnf14 Rnf141 Rnf144a Rnf144b Rnf145 Rnf146
Rnf149 Rnf150 Rnf151 Rnf157 Rnf166 Rnf167 Rnf168 Rnf169 Rnf17 Rnf170 Rnf181 Rnf182 Rnf185 Rnf186 Rnf187 Rnf19a Rnf19b Rnf2 Rnf20 Rnf207 Rnf208 Rnf213 Rnf214 Rnf215 Rnf216
Rnf217 Rnf220 Rnf225 Rnf227 Rnf24 Rnf25 Rnf26 Rnf31 Rnf32 Rnf34 Rnf38 Rnf4 Rnf40 Rnf41 Rnf44 Rnf5 Rnf6 Rnf7 Rnf8 Rnft1 Rnft2 Rngtt Rnh1 Rnls Rnmt
Rnpc3 Rnpep Rnpepl1 Rnps1 Ro60 Robo1 Robo2 Robo3 Robo4 Rock1 Rock2 Rogdi Rom1 Romo1 Ropn1l Ror1 Ror2 Rora Rorb Rorc Rp2 Rp9 Rpa1 Rpa3 Rpap1
Rpap2 Rpap3 Rpe Rpf1 Rpf2 Rpgr Rpgrip1 Rpgrip1l Rph3al Rpia Rpl10 Rpl10a Rpl10l Rpl11 Rpl12 Rpl13 Rpl13a Rpl14 Rpl15 Rpl17 Rpl18 Rpl18a Rpl19 Rpl21 Rpl22
Rpl22l1 Rpl23 Rpl23a Rpl24 Rpl26 Rpl27 Rpl27a Rpl28 Rpl29 Rpl3 Rpl30 Rpl31 Rpl32 Rpl34 Rpl35 Rpl35a Rpl36 Rpl36a Rpl37 Rpl37a Rpl38 Rpl39 Rpl39l Rpl3l Rpl4
Rpl41 Rpl5 Rpl6 Rpl7 Rpl7a Rpl7l1 Rpl8 Rpl9 Rplp0 Rplp1 Rplp2 Rpn1 Rpn2 Rpp14 Rpp25 Rpp25l Rpp30 Rpp38 Rpp40 Rprd1a Rprd1b Rprd2 Rprm Rprml Rps10
Rps11 Rps12 Rps13 Rps14 Rps15 Rps15a Rps16 Rps17 Rps18 Rps19 Rps19bp1 Rps2 Rps20 Rps21 Rps23 Rps23rg1 Rps24 Rps25 Rps26 Rps27 Rps27a Rps27l Rps29 Rps3 Rps3a1
Rps4x Rps5 Rps6 Rps6ka1 Rps6ka2 Rps6ka3 Rps6ka4 Rps6ka5 Rps6ka6 Rps6kb1 Rps6kb2 Rps6kc1 Rps6kl1 Rps7 Rps8 Rps9 Rpsa Rptor Rpusd1 Rpusd2 Rpusd3 Rpusd4 Rraga Rragc Rras
Rras2 Rrbp1 Rreb1 Rrm1 Rrm2 Rrm2b Rrn3 Rrp1 Rrp12 Rrp15 Rrp1b Rrp36 Rrp7a Rrp8 Rrp9 Rrs1 Rsad1 Rsbn1l Rsf1 Rsl1d1 Rsl24d1 Rsph10b Rsph3b Rsph6a Rsph9
Rspo1 Rspry1 Rsrc1 Rsrc2 Rsrp1 Rsu1 Rtca Rtcb Rtel1 Rtf1 Rtf2 Rtkn Rtkn2 Rtl6 Rtl8b Rtl9 Rtn1 Rtn3 Rtn4 Rtn4ip1 Rtn4rl1 Rtn4rl2 Rtp3 Rtp4 Rtraf
Rttn Rubcn Rubcnl Rufy1 Rufy2 Rufy3 Rufy4 Rundc1 Rundc3a Runx1t1 Runx2 Rusc1 Rusc2 Rusf1 Ruvbl1 Ruvbl2 Rwdd1 Rwdd2a Rwdd2b Rwdd3 Rwdd4a Rxfp2 Rxfp3 Rxra Rxrg
Rxylt1 Rybp Ryk Ryr1 Ryr2 S100a1 S100a10 S100a11 S100a13 S100a16 S100a3 S100a6 S100pbp S1pr1 S1pr2 S1pr3 S1pr5 Saa4 Saal1 Sac3d1 Sack1b Sack1c Sack1d Sack1e Sack1g
Sack1h Sacm1l Sacs Sae1 Safb Safb2 Sag Sall2 Sall3 Sall4 Samd1 Samd10 Samd12 Samd14 Samd15 Samd4 Samd5 Samd8 Samd9l Samhd1 Samm50 Samtor Sanbr Sap25 Sap30
Sap30bp Sap30l Sapcd2 Sar1a Sar1b Saraf Sardh Sarm1 Sarnp Sars1 Sars2 Sart1 Sart3 Sash1 Sass6 Sat1 Satb1 Satb2 Sav1 Saxo1 Saxo2 Saxo6 Saysd1 Sbds Sbf1
Sbf2 Sbk1 Sbk2 Sbk3 Sbno1 Sbno2 Sbsn Sc5d Scaf1 Scaf11 Scaf4 Scaf8 Scai Scamp2 Scamp3 Scamp4 Scamp5 Scap Scara5 Scarb1 Scarb2 Scarf1 Scarf2 Sccpdh Scd1
Scd2 Scfd1 Scfd2 Scg3 Scg5 Scgb1c1 Scgb2b27 Scgn Schip1 Sclt1 Scly Scmh1 Scml2 Scn1a Scn1b Scn2a Scn3a Scn3b Scn8a Scn9a Scnm1 Scnn1b Scnn1g Sco1 Sco2
Scoc Scp2 Scpep1 Scrib Scrn1 Scrn2 Scrn3 Scrt1 Scube1 Scube2 Scube3 Scyl1 Scyl2 Scyl3 Sdad1 Sdc1 Sdc2 Sdc3 Sdc4 Sdcbp Sdccag8 Sde2 Sdf2 Sdf2l1 Sdf4
Sdha Sdhaf2 Sdhaf3 Sdhaf4 Sdhb Sdhc Sdhd Sdk1 Sdk2 Sdr39u1 Sdr9c7 Sds Sdsl Sebox Sec11a Sec11c Sec13 Sec14l1 Sec14l2 Sec14l4 Sec14l5 Sec16a Sec16b Sec22a Sec22b
Sec22c Sec23a Sec23b Sec23ip Sec24a Sec24b Sec24c Sec24d Sec31a Sec31b Sec61a1 Sec61a2 Sec61b Sec61g Sec62 Sec63 Secisbp2 Secisbp2l Sectm1b Seh1l Sel1l Sel1l2 Sel1l3 Selenbp1 Selenbp2
Selenof Selenoh Selenoi Selenok Selenom Selenoo Selenop Selenos Selenot Selenov Selenow Sell Selplg Sem1 Sema3a Sema3b Sema3c Sema3d Sema3e Sema3f Sema4a Sema4b Sema4c Sema4d Sema4g
Sema5a Sema5b Sema6a Sema6b Sema6c Sema6d Senp1 Senp2 Senp3 Senp5 Senp6 Senp7 Senp8 Sephs1 Sephs2 Sepsecs Septin1 Septin10 Septin11 Septin12 Septin2 Septin3 Septin4 Septin6 Septin7
Septin8 Septin9 Serac1 Serbp1 Serf2 Sergef Serhl Serinc1 Serinc3 Serinc4 Serinc5 Serp1 Serp2 Serpina10 Serpina1a Serpina1c Serpina1d Serpina1e Serpina3g Serpina3m Serpina3n Serpina6 Serpinb1a Serpinb6c Serpinc1
Serpind1 Serpine1 Serpine2 Serpinf1 Serpinf2 Serping1 Serpinh1 Serpini1 Sertad1 Sertad2 Sertad3 Sertad4 Sertm1 Sesn1 Sesn2 Sesn3 Set Setd1a Setd1b Setd2 Setd3 Setd5 Setd6 Setd7 Setdb2
